Organism: Xenopus laevis
Source: Alliance of Genome Resources disease annotations
Evidence codes: IEA electronic annotation

Associated genes (2):
- tp63.L (tumor protein p63 L homeolog): implicated via orthology, IEA based on TP63 (Hsa)
- tp63.S (tumor protein p63 S homeolog): implicated via orthology, IEA based on TP63 (Hsa)

Disease: bladder exstrophy-epispadias-cloacal exstrophy complex
A physical disorder that is characterized as a spectrum of anomalies involving the urinary tract, genital tract, musculoskeletal system and sometimes the intestinal tract.
Identifier: DOID:0080173
Synonyms: Bladder Exstrophy and Epispadias Complex; BLADDER EXSTROPHY-EPISPADIAS-CLOACAL EXTROPHY COMPLEX; exstrophy-epispadias complex
Parent terms: is a physical disorder; is a Epispadias
